dense core granule (GO:0031045)
Mus musculus, miEAA, GO Annotations indirect mature

microRNAs (36):
mmu-let-7b-5p, mmu-miR-124-3p, mmu-miR-149-5p, mmu-miR-15a-5p, mmu-miR-17-5p, mmu-miR-181a-5p, mmu-miR-194-5p, mmu-miR-19b-3p, mmu-miR-223-3p, mmu-miR-24-3p, mmu-miR-26a-5p, mmu-miR-298-5p, mmu-miR-299a-3p, mmu-miR-301b-3p, mmu-miR-3097-5p, mmu-miR-324-3p, mmu-miR-328-3p, mmu-miR-329-3p, mmu-miR-340-5p, mmu-miR-34a-5p, mmu-miR-34b-5p, mmu-miR-362-3p, mmu-miR-362-5p, mmu-miR-377-3p, mmu-miR-411-5p,
mmu-miR-425-5p, mmu-miR-466i-3p, mmu-miR-466m-3p, mmu-miR-466o-3p, mmu-miR-541-5p, mmu-miR-543-3p, mmu-miR-692, mmu-miR-758-3p, mmu-miR-770-3p, mmu-miR-7a-5p, mmu-miR-7b-5p
